# NON RARE IN EUROPE: Tourette syndrome ORPHA:856

Organism: Homo sapiens
Source: Enrichr library Orphanet Augmented 2021
Set type: genes associated with a disease
Resource: http://www.orphadata.org/

Genes (103):
- MLC1 (modulator of VRAC current 1)
- GPM6B (glycoprotein M6B)
- GKAP1 (G kinase anchoring protein 1)
- ADGRB3 (adhesion G protein-coupled receptor B3)
- SLC4A10 (solute carrier family 4 member 10)
- NXPH1 (neurexophilin 1)
- STMN4 (stathmin 4)
- SERPINI1 (serpin family I member 1)
- HDC (histidine decarboxylase)
- CA10 (carbonic anhydrase 10 (inactive))
- CNKSR2 (connector enhancer of kinase suppressor of Ras 2)
- MAGEE2 (MAGE family member E2)
- HTR1F (5-hydroxytryptamine receptor 1F)
- SLCO1C1 (solute carrier organic anion transporter family member 1C1)
- ZNF540 (zinc finger protein 540)
- TAFA2 (TAFA chemokine like family member 2)
- ACTL6B (actin like 6B)
- SERGEF (secretion regulating guanine nucleotide exchange factor)
- KHDRBS2 (KH RNA binding domain containing, signal transduction associated 2)
- TENM1 (teneurin transmembrane protein 1)
- NDUFA5 (NADH:ubiquinone oxidoreductase subunit A5)
- CELF4 (CUGBP Elav-like family member 4)
- DPP10 (dipeptidyl peptidase like 10)
- COA5 (cytochrome c oxidase assembly factor 5)
- VWC2L (von Willebrand factor C domain containing 2 like)
- DLG2 (discs large MAGUK scaffold protein 2)
- MYO16 (myosin XVI)
- KBTBD3 (kelch repeat and BTB domain containing 3)
- RALYL (RALY RNA binding protein like)
- TMEM132C (transmembrane protein 132C)
- CAMTA1 (calmodulin binding transcription activator 1)
- SLC6A1 (solute carrier family 6 member 1)
- KCNH8 (potassium voltage-gated channel subfamily H member 8)
- GRM3 (glutamate metabotropic receptor 3)
- ARPP21 (cAMP regulated phosphoprotein 21)
- CTNNA2 (catenin alpha 2)
- PAK5 (p21 (RAC1) activated kinase 5)
- GABRG1 (gamma-aminobutyric acid type A receptor subunit gamma1)
- CADM2 (cell adhesion molecule 2)
- CNTNAP4 (contactin associated protein family member 4)
- LRRC3B (leucine rich repeat containing 3B)
- NSG2 (neuronal vesicle trafficking associated 2)
- SEZ6L (seizure related 6 homolog like)
- TMEM196 (transmembrane protein 196)
- OLFM3 (olfactomedin 3)
- TAFA1 (TAFA chemokine like family member 1)
- IQSEC3 (IQ motif and Sec7 domain ArfGEF 3)
- SSBP2 (single stranded DNA binding protein 2)
- CRBN (cereblon)
- ELAVL4 (ELAV like RNA binding protein 4)
- PDZRN4 (PDZ domain containing ring finger 4)
- ACKR1 (atypical chemokine receptor 1 (Duffy blood group))
- SYT4 (synaptotagmin 4)
- CDH20 (cadherin 20)
- RAB3C (RAB3C, member RAS oncogene family)
- CLYBL (citramalyl-CoA lyase)
- SLITRK2 (SLIT and NTRK like family member 2)
- IMMP2L (inner mitochondrial membrane peptidase subunit 2)
- WSCD2 (WSC domain sialate O sulfotransferase 2)
- S100B (S100 calcium binding protein B)
- PPP2R2B (protein phosphatase 2 regulatory subunit Bbeta)
- SCN3A (sodium voltage-gated channel alpha subunit 3)
- DNM3 (dynamin 3)
- NTRK3 (neurotrophic receptor tyrosine kinase 3)
- RIC3 (RIC3 acetylcholine receptor chaperone)
- TCEAL5 (transcription elongation factor A like 5)
- HDHD2 (haloacid dehalogenase like hydrolase domain containing 2)
- ELAVL3 (ELAV like RNA binding protein 3)
- GPM6A (glycoprotein M6A)
- OR2L13 (olfactory receptor family 2 subfamily L member 13)
- ZNF385D (zinc finger protein 385D)
- ANKS1B (ankyrin repeat and sterile alpha motif domain containing 1B)
- HPGDS (hematopoietic prostaglandin D synthase)
- ATP1B2 (ATPase Na+/K+ transporting subunit beta 2)
- TRAPPC13P1 (trafficking protein particle complex 13 pseudogene 1)
- LRRN3 (leucine rich repeat neuronal 3)
- SLITRK1 (SLIT and NTRK like family member 1)
- ADCYAP1 (adenylate cyclase activating polypeptide 1)
- NRXN1 (neurexin 1)
- BEND5 (BEN domain containing 5)
- CD200 (CD200 molecule)
- GRIA4 (glutamate ionotropic receptor AMPA type subunit 4)
- GRIA2 (glutamate ionotropic receptor AMPA type subunit 2)
- ACSL6 (acyl-CoA synthetase long chain family member 6)
- ST8SIA1 (ST8 alpha-N-acetyl-neuraminide alpha-2,8-sialyltransferase 1)
- CRB1 (crumbs cell polarity complex component 1)
- ITM2A (integral membrane protein 2A)
- NKAIN2 (sodium/potassium transporting ATPase interacting 2)
- MTURN (maturin, neural progenitor differentiation regulator homolog)
- EPCIP (exosomal polycystin 1 interacting protein)
- KIFAP3 (kinesin associated protein 3)
- DIPK1C (divergent protein kinase domain 1C)
- ANKRD46 (ankyrin repeat domain 46)
- KLHL32 (kelch like family member 32)
- NAPB (NSF attachment protein beta)
- NCALD (neurocalcin delta)
- ST8SIA3 (ST8 alpha-N-acetyl-neuraminide alpha-2,8-sialyltransferase 3)
- CCDC102B (coiled-coil domain containing 102B)
- SLC8A3 (solute carrier family 8 member A3)
- LRRC7 (leucine rich repeat containing 7)
- ALDH5A1 (aldehyde dehydrogenase 5 family member A1)
- VSTM2A (V-set and transmembrane domain containing 2A)
- SLC17A6 (solute carrier family 17 member 6)
